Organism: Homo sapiens
Source: ChEA3 tissue library, urinary
Content: genes co-expressed with the factor in samples of this tissue

Co-expressed genes (300):
ZNF93, AC006539.3, ZNF91, ZNF43, ZNF737, ZNF253, BNIP3P10, BNIP3P8, BNIP3P24, ZNF626, IPO5P1, ZNF708, ZNF254, CCSER1, ZNF107, ZNF439, ZNF100, ZNF799, RP11-255H23.2, ZNF493, ZNF486, AC091492.2, HSPE1P11, ZNF33A, BRAF,
IKZF2, ZNF440, TBL1XR1, ATP5PDP4, RP5-1049G16.4, BNIP3P25, ARFGEF3, ZNF562, RP11-556O9.4, DDI2, ZNF443, SERINC5, ZNF257, BNIP3P27, ZNF681, BNIP3P39, SNX31, RAP1B, RP11-420K14.6, ZNF808, RP11-180P8.4, ADAD1P2, ZNF528, ZKSCAN1, NIPAL1,
ATF7IP2, ZNF577, BRI3BPP1, ZNF700, TBX3, FNTA, ATP8B1, ATF7IP, ZNF66, ZMYM2, REL, FER1L4, ZNF551, ZNF321P, ZNF90, ZNF561, TRAK1, CTC-260E6.12, BMP3, CTC-559E9.13, RNF19A, ACER2, ZNF160, SCAF11, ZNF680,
ZNF436, ADAM10, TANC2, PPARG, DGKH, KB-1562D12.2, CDC42EP3P1, CYP4F12, RP11-22C11.1, CRIPTOP5, ZNF292, UGGT2, RP11-22B10.3, LCOR, ZFP14, CYP4Z2P, SPICE1, ZNF738, RP11-556O9.3, BNIP3P26, ZNF610, SGPL1, ZNF846, ZNF616, POF1B,
GSDMB, OMG, SDR42E1, OXR1, BNIP3P17, POU5F2, ZNF320, TIGD1, MAP1LC3BP1, RP11-269G24.8, AGO4, RPL37P1, EHF, RP11-332O19.2, USP31, TMEM154, BNIP3P40, DENND4C, ZNF587B, TOP2B, RPL9P30, PSMD10P1, CENPUP2, ZNF552, SIDT1,
RP11-507K12.1, RP1-315G1.1, SLC68A2P, POC1B, ZNF662, CCNT2, ZNF83, RP11-420A21.1, ZNF776, RALGAPA2, TAMM41, CXADR, ZFP62, B4GALNT2, PGAP1, NF1, ADNP, NDUFS5P1, MBTD1, SPINK1, CROT, NPEPPS, ZNF611, AVL9, GTF2I,
ZNF836, GCNT4, GS1-165B14.2, RP11-8L18.3, TMC7, POLR2J2, BNIP3P16, RP11-995C19.2, ZNF525, DHRS2, MSI2, ZFC3H1, ARID2, FRY, HECTD2, ACOX1, CTB-78O21.1, ZNF217, VPS13B, BRWD1P3, CMYA5, CNOT2, PIK3C2B, ZNF141, MAPK10,
KATNBL1, RP11-89K10.2, ACP6, ELK4, ZNF558, ZNF33B, ZNF28, CYP4F8, ZNF506, APOL4, RP11-533K9.3, RABGAP1L, HLA-DQA1, SLX4IP, ZNF252P, ZNF69, AC006461.2, SPG11, SZT2, MINDY2, RP11-255H23.5, ARFGEF1, ZDHHC20, ZMYND8, ARID1B,
AC092881.1, CYP19A1, SMG1, ADGB, UBN2, RP11-712L6.8, RSKR, ACOXL, ZNF586, ANKMY1, TBC1D30, CTD-2062A1.2, TRIM13, RP11-798G7.4, ZNF433, CYB5R2, LPP, TOX3, ZNF823, FSIP2, C8orf44, ABRA, CMTR2, SLC23A2, RP4-620E11.4,
ZNF736, SPDYE8, AAK1, MYCL, PDE10A, SPDYE16, RP11-123C21.2, OR7A19P, COX6CP14, ARHGAP32, CD46, RP1-95L4.2, ZNF37A, NCOA3, ZNF33BP1, BPTF, LYPD6, GAREM1, CFAP44, SPIN3, FRK, NUFIP2, ZNF826P, TMEM168, TPM3P9,
MAK, ZNF559, SLC38A2, SORL1, CACNA1D, CYP3A5, ZNF600, RWDD4P1, CYP4B1, AL590762.10, KARS1P1, FRYL, ZNF649, KDM5B, KB-1562D12.3, PADI3, OSBPL2, ZNF814, TC2N, DENND2D, SLC24A2, ELOVL6, MLH3, CLHC1, RP11-708J19.3,
SEMA5A, RP11-453N18.1, ZNF571, GAPDHP42, ZNF480, SPIDR, ZDHHC21, RP11-307I2.1, RP11-124L9.2, NAALADL2, DDHD1, TXLNGY, ZNF84, TET2, EIF4E2P1, SEMA6A, PTK2, RP11-124L9.1, SLC14A1, AHR, RPS27P1, RNF113B, RP11-351O1.4, AP000769.1, GDAP2

Transcription factor: ZNF682 (zinc finger protein 682)
